Organism: Caenorhabditis elegans
Source: WormEnrichr library GO Molecular Function GeneRIF Predicted zscore
Set type: genes predicted for the term from their co-expression with genes already linked to it

Genes (200):
top-2, set-16, ssl-1, cbp-1, chin-1, ulp-4, Y34D9A.7, vab-1, tsct-2, xpo-1, ced-9, mtm-10, spe-39, kin-18, usp-48, pdzd-8, cmtr-1, xpc-1, efa-6, ced-5, emb-5, ints-1, T24B8.7, rga-4, ztf-20,
wnk-1, npp-3, dgk-4, ZK809.5, set-14, wee-1.3, pqn-20, par-3, smc-4, dna-2, R04E5.8, K10C3.4, F45F2.10, M03C11.3, mrck-1, ptc-1, gpa-16, M01B12.4, Y50D7A.8, sur-2, smc-6, jmjd-2, dog-1, dpy-28, tol-1,
mask-1, mel-11, Y79H2A.3, W09G3.6, B0511.12, mcd-1, mtm-3, lin-45, sas-1, pup-2, R119.1, wdr-5.3, T19B4.5, atm-1, depd-5, maco-1, gld-4, athp-1, larp-1, let-526, taf-2, D1044.6, C50F2.2, Y48G1C.8, scpr-1,
W04A8.6, pis-1, hcp-1, gex-3, sup-17, Y60A3A.11, pygo-1, pqn-59, egrh-3, ced-3, hsf-1, bet-1, cye-1, cyk-1, gsox-1, dpy-21, cip-2A, apc-17, F41H10.3, sqv-5, rig-4, C09D4.4, ppm-1.D, bltp-2, daf-2,
tam-1, wwp-1, Y92H12BR.7, arid-1, sel-5, T11G6.5, ing-3, lat-1, gei-6, F53C11.5, swsn-7, Y71G12B.13, unc-71, rbr-2, F20G4.2, Y41D4B.4, Y59A8B.21, nhl-2, sumv-1, rbm-26, inpp-4B, hrpr-1, gld-2, tres-1, zfp-1,
scc-3, C50B6.3, cyld-1, mbk-2, ccr-4, pqn-41, trr-1, M04F3.5, ani-1, hecd-1, wve-1, spk-1, egl-27, picd-1, fcho-1, pole-1, dip-2, dock-11, rict-1, ztf-8, dhhc-8, clk-2, npp-14, lin-36, ZK688.5,
eel-1, par-4, F53F8.5, fzr-1, sin-3, cnk-1, cnt-2, tbc-20, hmr-1, vbh-1, rga-3, lin-13, cash-1, him-1, C32D5.10, tag-266, mel-28, rin-1, csk-1, mig-38, slmp-1, ama-1, F13B12.6, unc-34, zyg-9,
kin-4, spr-5, sinh-1, hrpu-1, Y56A3A.16, M106.2, unc-40, let-765, rrf-3, npp-7, scc-1, attf-3, gls-1, lst-6, rbc-2, sam-10, pqn-87, wdr-20, pig-1, rbm-12, aap-1, let-711, ubxn-3, taf-6.2, snrp-200

Set: phosphoprotein phosphatase activity (GO:0004721)
